Compounds and their targets, Probes & Drugs
Organism: Homo sapiens

DARGLITAZONE: PPARG (agonist)
GED-0507-34-Levo: PPARG (agonist)
BADGE: PPARG (agonist, antagonist; biochemical pActivity 4.0)
NETOGLITAZONE: PPARG (agonist, modulator; biochemical pActivity 6.3; drug target)
CHIGLITAZAR: PPARG (agonist, modulator; biochemical pActivity 7.1); PPARA (agonist, modulator; biochemical pActivity 5.92); PPARD (agonist; drug target)
FK-614: PPARG (agonist, modulator; cellular pActivity 6.79; drug target)
TAGITININ A: PPARG (agonist; biochemical pActivity 4.26)
TIROTUNDIN: PPARG (agonist; biochemical pActivity 4.57)
SB-219993: PPARG (agonist; biochemical pActivity 5.5)
Leriglitazone: PPARG (agonist; biochemical pActivity 5.8; cellular pActivity 6.03; drug target)
SELADELPAR: PPARG (agonist; biochemical pActivity 6.0); PPARA (agonist; biochemical pActivity 6.0); PPARD (agonist; biochemical pActivity 8.72; cellular pActivity 8.71; drug target)
ENGLITAZONE: PPARG (agonist; biochemical pActivity 6.0; cellular pActivity 4.89)
GW9578: PPARG (agonist; biochemical pActivity 6.0; cellular pActivity 6.3); PPARD (agonist; biochemical pActivity 5.9; cellular pActivity 6.0); PPARA (agonist; biochemical pActivity 7.3; cellular pActivity 6.86)
MDG 548: PPARG (agonist; biochemical pActivity 6.67; cellular pActivity 6.33)
[125I]SB-236636: PPARG (agonist; biochemical pActivity 7.1)
TZD18: PPARG (agonist; biochemical pActivity 7.24; cellular pActivity 7.85); PPARA (agonist; biochemical pActivity 7.6; cellular pActivity 7.58)
AD-5075: PPARG (agonist; biochemical pActivity 7.66)
L-165461: PPARG (agonist; biochemical pActivity 7.8; cellular pActivity 7.0); PPARA (biochemical pActivity 6.24; cellular pActivity 5.89); PPARD (biochemical pActivity 8.4; cellular pActivity 7.92)
SB-219994: PPARG (agonist; biochemical pActivity 8.68)
L-796449: PPARG (agonist; biochemical pActivity 8.7); PPARD (agonist; biochemical pActivity 8.7); PPARA (biochemical pActivity 7.51)
GW409544: PPARG (agonist; biochemical pActivity 9.55; cellular pActivity 8.57); PPARA (agonist; biochemical pActivity 8.7; cellular pActivity 8.0)
RIVOGLITAZONE: PPARG (agonist; cellular pActivity 7.37; drug target)
EFATUTAZONE: PPARG (agonist; cellular pActivity 9.71; drug target)
MK-0767: PPARG (agonist; drug target)
CLX-0921: PPARG (agonist; drug target)
OMS405: PPARG (agonist; drug target)
Protopanaxatriol: PPARG (biochemical pActivity 4.27)
FLIDERSIACHROMONE: PPARG (biochemical pActivity 4.27)
NSC 286600: PPARG (biochemical pActivity 4.59)
L-Tryptophan-L-glutamine: PPARG (biochemical pActivity 4.73)
L-Tryptophan-L-asparagine: PPARG (biochemical pActivity 4.74)
PD248770: PPARG (biochemical pActivity 4.74)
L-Tryptophan-L-arginine: PPARG (biochemical pActivity 4.81)
L-Tryptophan-L-2-aminoadipic acid: PPARG (biochemical pActivity 4.82)
HALOFENATE: PPARG (biochemical pActivity 4.86; cellular pActivity 5.32)
PD005548: PPARG (biochemical pActivity 5.1); PPARD (biochemical pActivity 6.9; cellular pActivity 5.9)
MBX-102 ACID FORM: PPARG (biochemical pActivity 5.12)
KRP-105: PPARG (biochemical pActivity 5.18; cellular pActivity 5.02); PPARA (biochemical pActivity 5.44; cellular pActivity 8.2); PPARD (biochemical pActivity 4.89; cellular pActivity 5.52)
L-Tryptophan-L-aspartic acid: PPARG (biochemical pActivity 5.28)
Cardarine: PPARG (biochemical pActivity 5.2; cellular pActivity 5.36); PPARA (agonist; biochemical pActivity 5.7; cellular pActivity 5.72); PPARD (agonist; biochemical pActivity 9.0; cellular pActivity 8.52; drug target)
